ZNF3
Homo sapiens, miEAA, miRTarBase mature

microRNAs (18):
- hsa-let-7b-5p
- hsa-miR-5584-5p
- hsa-miR-218-5p
- hsa-miR-4270
- hsa-miR-3609
- hsa-miR-3928-3p
- hsa-miR-6739-5p
- hsa-miR-510-5p
- hsa-miR-6733-5p
- hsa-miR-4518
- hsa-miR-4441
- hsa-miR-211-3p
- hsa-miR-6754-5p
- hsa-miR-193b-3p
- hsa-miR-548ah-5p
- hsa-miR-3915
- hsa-miR-3153
- hsa-miR-1266-5p
